Organism: Rattus norvegicus
Source: Rat Genome Database disease ontology annotations
Evidence codes: IAGP association of genotype and phenotype; ISO sequence orthology

Genes annotated directly (17):
- Wdr81 (WD repeat domain 81): ISO from ClinVar PMID:25741868
- Lamc3 (laminin subunit gamma 3): ISO from ClinVar PMID:25741868
- Acadm (acyl-CoA dehydrogenase medium chain): ISO from ClinVar PMID:23842438
- Spdl1 (spindle apparatus coiled-coil protein 1): ISO from ClinVar
- Fam20c (FAM20C, golgi associated secretory pathway kinase): ISO from ClinVar
- Fancd2 (FA complementation group D2): ISO PMID:12893777
- Rab3gap2 (RAB3 GTPase activating non-catalytic protein subunit 2): ISO from ClinVar PMID:25741868
- C2cd3 (C2 domain containing 3 centriole elongation regulator): ISO from ClinVar PMID:25741868
- Ednrb (endothelin receptor type B): IAGP PMID:8570650
- Sgpl1 (sphingosine-1-phosphate lyase 1): ISO from ClinVar PMID:25741868
- Alg8 (ALG8, alpha-1,3-glucosyltransferase): ISO from ClinVar PMID:19862844
- Zfpm2 (zinc finger protein, multitype 2): ISO PMID:25196150
- Kcnma1 (potassium calcium-activated channel subfamily M alpha 1): ISO from CTD PMID:28242822
- Insr (insulin receptor): ISO from ClinVar PMID:25741868
- Plvap (plasmalemma vesicle associated protein): ISO from ClinVar PMID:25741868
- Fbn2 (fibrillin 2): ISO from ClinVar
- Cnot1 (CCR4-NOT transcription complex, subunit 1): ISO from ClinVar PMID:25741868

Disease: Perinatal Death
The death of a FETUS of GESTATIONAL AGE 28 weeks or more, or the death of a live-born INFANT less than 28 days of age.
Identifier: DOID:9008539
Synonyms: neonatal death; Neonatal Deaths; perinatal deaths
Parent terms: is a Death; is a Pregnancy Complications
